Organism: Homo sapiens
Source: Harmonizome dataset PFOCR Pathway Figure Associations 2023
Set type: pathway

Genes (22):
ARIH1 BTRC CASP1 CASP3 CASP9 GPR37 INS MAPT PACRG PARK7 SNCA UBAP1 UBE2C UBE2J1 UBL3 UCHL1 USP2 USP21 USP26 USP29 USP38 USP7

Gene list: PMC2840217__F9
Parkinson's disease (PD)-related gene pathway in response to MG132, methylmercury (MeHg), and cadmium (Cd) in MEF cells (Pathway Figure Optical Character Recognition, )
Study: PMC2840217
Link: https://pfocr.wikipathways.org/figures/PMC2840217__F9.html
